regulation of neuron projection development
Rattus norvegicus, Gene Ontology annotations

Any process that modulates the rate, frequency or extent of neuron projection development. Neuron projection development is the process whose specific outcome is the progression of a neuron projection over time, from its formation to the mature structure. A neuron projection is any process extending from a neural cell, such as axons or dendrites (collectively called neurites).

Identifier: GO:0010975
Parent terms: is a regulation of plasma membrane bounded cell projection organization
Regulates: regulates neuron projection development
Child terms with annotated genes: positive regulation of neuron projection development (246); negative regulation of neuron projection development (164); regulation of axonogenesis (178); regulation of dendrite development (152); regulation of dendritic spine morphogenesis (66); regulation of neuron projection regeneration (49); regulation of axon guidance (12)
Aspect: biological process
Further genes annotated only to more specific terms: 542
Evidence codes: IBA biological aspect of ancestor; IDA direct assay; IEA electronic annotation; IGI genetic interaction; IMP mutant phenotype; ISO sequence orthology; ISS sequence or structural similarity

Genes annotated directly (19):
- Akt1 (AKT serine/threonine kinase 1): acts upstream of or within, ISO | involved in, ISS; ISO
- Arf6 (ARF GTPase 6): acts upstream of or within, ISO | involved in, IEA
- Camk2g (calcium/calmodulin-dependent protein kinase II gamma): involved in, IBA; IEA; ISO
- Disc1 (DISC1 scaffold protein): involved in, IMP PMID:17035248; IEA; ISO
- Frmd7 (FERM domain containing 7): involved in, IBA; IEA; ISO
- Gsk3a (glycogen synthase kinase 3 alpha): involved in, IBA
- Gsk3b (glycogen synthase kinase 3 beta): acts upstream of or within, ISO | involved in, IBA
- Il1rapl1 (interleukin 1 receptor accessory protein-like 1): involved in, IDA PMID:17502602
- Klk6 (kallikrein related-peptidase 6): involved in, IDA PMID:16987227
- L1cam (L1 cell adhesion molecule): involved in, IMP PMID:27027721
- Ncs1 (neuronal calcium sensor 1): involved in, IMP PMID:17502602
- Ndel1 (nudE neurodevelopment protein 1-like 1): involved in, IMP PMID:17035248; IBA; ISO
- Pak3 (p21 (RAC1) activated kinase 3): involved in, IMP PMID:15574732
- Pax6 (paired box 6): involved in, IGI with RGD:11059 PMID:11688562
- Psen1 (presenilin 1): involved in, ISS; IEA; ISO
- Ptprf (protein tyrosine phosphatase, receptor type, F): acts upstream of or within, ISO | involved in, IEA
- Snap25 (synaptosome associated protein 25): involved in, IMP (occurs in hippocampal neuron) PMID:21986494; ISO
- Tbr1 (T-box brain transcription factor 1): acts upstream of or within, ISO | involved in, IBA
- Zfp365 (zinc finger protein 365): involved in, IBA

Genes annotated directly: involved in, ISO (8):
- Ntng2 (netrin G2)
- Ccdc88a (coiled-coil and HOOK domain protein 88A)
- Ctnna2 (catenin alpha 2)
- Brsk2 (BR serine/threonine kinase 2)
- Pten (phosphatase and tensin homolog)
- Ntng1 (netrin G1)
- Mark1 (microtubule affinity regulating kinase 1)
- Sfrp1 (secreted frizzled-related protein 1)

Genes annotated directly: involved in, IEA; ISO (6):
- Brsk1 (BR serine/threonine kinase 1)
- Sfrp2 (secreted frizzled-related protein 2)
- Zfp804a (zinc finger protein 804A)
- Fbxo7 (F-box protein 7)
- Mboat1 (membrane bound glycerophospholipid O-acyltransferase 1)
- Kif26a (kinesin family member 26A)

Genes annotated directly: involved in, IEA (4):
Ntrk2, Plxnb2, Ptprd, Rapgef2

Genes annotated directly: acts upstream of or within, ISO (9):
Ulk4, Gata3, Rhoa, Nrcam, Grid2, Smn1, Slc39a12, Dpysl2, Chodl
